Phosphodiesterase 3 (PDE3)
Therapeutic Target Database, successful target

Synonyms: Phosphodiesterase III; PDE3; Cyclic GMP inhibited phosphodiesterase; Cyclic AMP phosphodiesterase III; CGI-PDE; CAMP phosphodiesterase III
Class: Phosphoric diester hydrolase

Drugs by highest clinical status
Approved: Olprinone (inhibitor); Inamrinone Lactate (inhibitor); Milrinone (modulator); Ibudilast; Cilostazol (modulator); Oxtriphylline (modulator); Enoximone (modulator)
Phase 2: RPL-554 (modulator); Org-30029 (modulator); K-134 (modulator); Tipelukast (modulator); Tofisopam
Phase 1: SDZ-MKS-492 (modulator); 349U85.HCL (modulator)
Discontinued in Phase 2: Tolafentrine (modulator); OPC-8490 (modulator); NSP-805 (modulator); Org-9731 (modulator); Pumafentrine (modulator)
Discontinued in Phase 1: NIP-520 (modulator); R 80122 (modulator)
Terminated: ZARDAVERINE (modulator); SDZ-ISQ-844 (modulator); Benafentrine dimaleate (modulator); Org-9935 (modulator); Siguazodan (modulator); UD-CG-212 (modulator)
Investigative: Cilostamide (inhibitor)
